Phenotype: replicative lifespan: increased (sodium dodecyl sulfate)
Species: Saccharomyces cerevisiae S288C
Database: Saccharomyces Genome Database phenotype annotations
Parent terms: is a replicative lifespan: increased

Genes whose perturbation gives this phenotype (2):
- SNF7 (ESCRT-III subunit protein SNF7): overexpression, classical genetics, partial suppression of the reduction in replicative lifespan (median 18.5 days) observed when wt cel PMID:38388781
- VPS4 (AAA family ATPase VPS4): overexpression, classical genetics, partial suppression of the reduction in replicative lifespan (median 19.0 days) observed when wt cel PMID:38388781
